Organism: Mus musculus
Source: CellMarker 2.0
Tissue: Embryo
Condition: normal

Marker genes (3):
- Dkk1 (dickkopf WNT signaling pathway inhibitor 1): experiment (PMID 30595533)
- Lef1 (lymphoid enhancer binding factor 1): experiment (PMID 30595533)
- Sox2 (SRY (sex determining region Y)-box 2): experiment (PMID 30595533)

Cell type: Dermal condensate cell, Embryo
Papers: Single-Cell Analysis Reveals a Hair Follicle Dermal Niche Molecular Differentiation Trajectory that Begins Prior to Morphogenesis. Developmental cell 2019 (PMID 30595533)
